Organism: Homo sapiens
Source: Harmonizome dataset GO Biological Process Annotations 2025
Set type: biological process
Association: gene-biological process associations from curated gene annotations
Measurement: association by literature curation

Genes (47):
UBQLN1, BECN1, CAV1, MMP9, CYLD, DAPK2, S100A9, RTKN2, PYCARD, PINK1, SRC, BAX, HERPUD1, RACK1, S100A8, BOK, PLAUR, PMAIP1, NKX3-1, NUPR1, SEPTIN4, P4HB, BCL2, URI1, EIF2AK3,
STYXL1, BCLAF1, DDX3X, BCL2L1, NHERF1, PPIF, SGMS1, GSDME, FIS1, TAF6, LCK, PTPMT1, CLU, DDIT3, BCL2L11, TP53, SIAH1, BCAP31, BBC3, BID, NOL3, NOC2L

Gene list: regulation of intrinsic apoptotic signaling pathway
Any process that modulates the frequency, rate or extent of intrinsic apoptotic signaling pathway. (Gene Ontology, GO_2001242)
Link: http://amigo.geneontology.org/amigo/term/GO:2001242
